Parkia pendula: curated Gene Ontology annotations
Source: UniProt-GOA
Evidence codes: IDA direct assay

D-glucose binding (molecular function, GO:0005536)
- C0HLR9 (Mannose/glucose-specific lectin): enables, IDA

D-mannose binding (molecular function, GO:0005537)
- C0HLR9: enables, IDA
